Organism: Danio rerio
Source: Gene Ontology annotations
Aspect: biological process
Evidence codes: IBA biological aspect of ancestor; IEA electronic annotation; IMP mutant phenotype; ISS sequence or structural similarity

Genes annotated directly (11):
- tonsl (tonsoku-like, DNA repair protein): involved in, ISS; IBA
- samhd1a (SAM domain and HD domain 1a): involved in, ISS
- mcm8: involved in, IBA; IEA
- zswim7 (zinc finger, SWIM-type containing 7): involved in, ISS; IBA
- brca2 (BRCA2 DNA repair associated): involved in, IEA; IBA
- mms22l (MMS22-like, DNA repair protein): involved in, IEA; ISS; IBA
- rad51 (RAD51 recombinase): acts upstream of or within, IMP PMID:23021549 | involved in, IEA
- sfr1: involved in, IEA; ISS; IBA
- fan1 (FANCD2 and FANCI associated nuclease 1): involved in, ISS
- nabp1a (nucleic acid binding protein 1a): involved in, ISS; IBA
- swi5: involved in, IBA; IEA

Genes annotated directly: involved in, IEA (8):
- ap5s1 (adaptor related protein complex 5 subunit sigma 1)
- atm (ATM serine/threonine kinase)
- mcm9
- mus81 (MUS81 structure-specific endonuclease subunit)
- palb2 (partner and localizer of BRCA2)
- rad52 (RAD52 homolog, DNA repair protein)
- xrcc2 (X-ray repair complementing 2)
- zfyve26 (zinc finger, FYVE domain containing 26)

Genes annotated directly: involved in, IBA (20):
- blm (BLM RecQ like helicase)
- kat5b (lysine acetyltransferase 5b)
- meiob (meiosis specific with OB-fold)
- mre11a (MRE11 homolog A, double strand break repair nuclease)
- nabp2 (nucleic acid binding protein 2)
- nbn (nibrin)
- nsmce1 (NSE1 component of SMC5/6 complex)
- ppp4ca (protein phosphatase 4, catalytic subunit a)
- ppp4cb (protein phosphatase 4, catalytic subunit b)
- rad51d (RAD51 paralog D)
- rad54b (RAD54 homolog B)
- recql (RecQ helicase-like)
- recql4 (RecQ helicase-like 4)
- rmi1 (RMI1, RecQ mediated genome instability 1, homolog (S. cerevisiae))
- rpa1 (replication protein A1)
- si:dkey-119f1.1 (si:dkey-119f1.1)
- slx1b (structure-specific endonuclease subunit SLX1B)
- smc5 (structural maintenance of chromosomes 5)
- swsap1 (SWIM-type zinc finger 7 associated protein 1)
- wdr48b (WD repeat domain 48b)

Further genes annotated to more specific terms (12):
gins4, mcm3, mcmdc2, helq, rad54l, cdc45, cdc7, rad21a, nipblb, nipbla, mcm2, rad21b

GO term: double-strand break repair via homologous recombination
The error-free repair of a double-strand break in DNA in which the broken DNA molecule is repaired using homologous sequences. A strand in the broken DNA searches for a homologous region in an intact chromosome to serve as the template for DNA synthesis. The restoration of two intact DNA molecules results in the exchange, reciprocal or nonreciprocal, of genetic material between the intact DNA molecule and the broken DNA molecule.
Identifier: GO:0000724
Synonyms: HDR; homologous recombinational repair; homology-directed repair; HRR; Rad51-dependent recombinational repair; Rhp51-dependent recombinational repair
Parent terms: is a recombinational repair; is a double-strand break repair
Child terms with annotated genes: double-strand break repair via break-induced replication (7); double-strand break repair via synthesis-dependent strand annealing (3); replication-born double-strand break repair via sister chromatid exchange (4)
